Organism: Mus musculus
Source: Gene Ontology annotations
Aspect: biological process
Evidence codes: IBA biological aspect of ancestor; IEA electronic annotation; IMP mutant phenotype; ISO sequence orthology

Genes annotated directly (1):
- Gja5 (gap junction protein, alpha 5): involved in, IMP PMID:10515563; IBA; IEA; ISO

GO term: atrial cardiac muscle cell to AV node cell communication by electrical coupling
The process that mediates signaling interactions between an atrial cardiomyocyte and an AV node cell by transfer of current between their adjacent cytoplasms via intercellular protein channels.
Identifier: GO:0086044
Synonyms: atrial cardiomyocyte to atrioventricular node cell communication by electrical coupling; atrial cardiomyocyte to AV node cell communication by electrical coupling
Parent terms: is a cell communication by electrical coupling involved in cardiac conduction; is a atrial cardiac muscle cell to AV node cell communication
